Organism: Homo sapiens
Source: Harmonizome dataset HMDB Metabolites of Enzymes
Set type: metabolite
Association: protein-metabolite associations by manual literature curation
Measurement: association by literature curation

Genes (34):
- APOA1 (apolipoprotein A1)
- APOA4 (apolipoprotein A4)
- APOA5 (apolipoprotein A5)
- APOB (apolipoprotein B)
- APOC3 (apolipoprotein C3)
- APOE (apolipoprotein E)
- CD36 (CD36 molecule (CD36 blood group))
- CEL (carboxyl ester lipase)
- CES1 (carboxylesterase 1)
- CETP (cholesteryl ester transfer protein)
- CPT1A (carnitine palmitoyltransferase 1A)
- CPT1B (carnitine palmitoyltransferase 1B)
- CPT2 (carnitine palmitoyltransferase 2)
- DGAT1 (diacylglycerol O-acyltransferase 1)
- DGAT2 (diacylglycerol O-acyltransferase 2)
- LIPA (lipase A, lysosomal acid type)
- LIPC (lipase C, hepatic type)
- LIPE (lipase E, hormone sensitive type)
- LIPF (lipase F, gastric type)
- LIPG (lipase G, endothelial type)
- LPL (lipoprotein lipase)
- MGLL (monoglyceride lipase)
- MOGAT1 (monoacylglycerol O-acyltransferase 1)
- MOGAT2 (monoacylglycerol O-acyltransferase 2)
- MOGAT3 (monoacylglycerol O-acyltransferase 3)
- MTTP (microsomal triglyceride transfer protein)
- P4HB (prolyl 4-hydroxylase subunit beta)
- PLB1 (phospholipase B1)
- PNLIP (pancreatic lipase)
- PNLIPRP1 (pancreatic lipase related protein 1)
- PNLIPRP2 (pancreatic lipase related protein 2 (gene/pseudogene))
- PNPLA3 (patatin like domain 3, 1-acylglycerol-3-phosphate O-acyltransferase)
- PNPLA4 (patatin like domain 4, phospholipase and triacylglycerol lipase)
- SLC27A1 (solute carrier family 27 member 1)

Set: TG(20:4(5Z,8Z,11Z,14Z)/22:2(13Z,16Z)/22:2(13Z,16Z))
Link: http://www.hmdb.ca/metabolites/HMDB54233
